dorsal/ventral axon guidance
Homo sapiens, Harmonizome dataset GO Biological Process Annotations 2015

The process in which the migration of an axon growth cone is directed to a specific target site along the dorsal-ventral body axis in response to a combination of attractive and repulsive cues. The dorsal/ventral axis is defined by a line that runs orthogonal to both the anterior/posterior and left/right axes. The dorsal end is defined by the upper or back side of an organism. The ventral end is defined by the lower or front side of an organism. (Gene Ontology, GO_0033563)

Link: http://amigo.geneontology.org/amigo/term/GO:0033563
Set type: biological process

Genes (4):
FGF8, SLIT2, SLIT1, DCC
